Organism: Rattus norvegicus
Source: Gene Ontology annotations
Aspect: biological process
Evidence codes: ISO sequence orthology

Genes annotated directly (1):
- Mtor (mechanistic target of rapamycin kinase): involved in, ISO

Further genes annotated to more specific terms (94):
Agt, Hdac2, Prox1, Fhod3, Isl1, Cdk1, Plec, Myl2, Notch1, Nppa, Bmpr1a, Camk2d, Pdcd4, Large1, Mir214, Slc8a1, Acvr1b, Vegfa, Actn2, Hey2, Map2k4, Mir195, Popdc1, Atg5, Atg7,
Hnrnpu, Fhl2, Sgcb, Actc1, Mir24-2, Mir21, Csrp3, Nppb, Adra1a, Inhba, Alpk3, Nkx2-5, Asb2, Xirp1, Tgfbr3, Mir23b, Met, Popdc2, Ccnb1, Prkg1, Maml1, Pdlim5, Prickle1, Mir24-1, Myh11,
Sorbs2, Nebl, Myo18b, Cav3, Pitx2, Myh10, Mir199a2, Mir208a, Myh6, Spry1, Mylk3, Pdgfra, Nrap, Ttn, Tbx5, Adprhl1, Adra1b, Bmp10, Akap13, Speg, Zmpste24, Srf, Tcap, Myocd, Lrrc10,
Naglu, Sgcd, Agtr2, Shox2, Mir23a, Dicer1, Ctcf, Jag1, Lmna, Ang2, Gsk3b, Pdgfrb, Meis1, Cxadr, Gata4, Tbx3, Tbx18, Alpk2, Nkx2-6

GO term: cardiac cell development
The process whose specific outcome is the progression of a cardiac cell over time, from its formation to the mature state. A cardiac cell is a cell that will form part of the cardiac organ of an individual.
Identifier: GO:0055006
Synonyms: cardiocyte development
Parent terms: is a cell development; part of cardiocyte differentiation
Child terms with annotated genes: cardiac muscle cell development (88); cardiac fibroblast cell development (6); cardiac vascular smooth muscle cell development (3); endocardial cushion cell development (1)
